Organism: Mus musculus
Source: Alliance of Genome Resources curated wild-type expression
Aspect: anatomical structure

Genes expressed here (2):
- Crip2 (cysteine rich protein 2): (TS23, RNA in situ)
- Pecam1 (platelet/endothelial cell adhesion molecule 1): (TS19, immunohistochemistry) PMID:21385577; (TS21, immunohistochemistry) PMID:22496664

Further genes annotated to more specific terms (66):
- Aadac (arylacetamide deacetylase)
- Acta2 (actin alpha 2, smooth muscle, aorta)
- Actc1 (actin, alpha, cardiac muscle 1)
- Arx (aristaless related homeobox)
- C1qa (complement component 1, q subcomponent, alpha polypeptide)
- Casp3 (caspase 3)
- Ccne2 (cyclin E2)
- Cd34 (CD34 antigen)
- Cldn5 (claudin 5)
- Col18a1 (collagen, type XVIII, alpha 1)
- Col4a2 (collagen, type IV, alpha 2)
- Csrp1 (cysteine and glycine-rich protein 1)
- Dact1 (dishevelled-binding antagonist of beta-catenin 1)
- Dkk1 (dickkopf WNT signaling pathway inhibitor 1)
- Dll4 (delta like canonical Notch ligand 4)
- Dnmt1 (DNA methyltransferase 1)
- Efna1 (ephrin A1)
- Egfl7 (EGF-like domain 7)
- Emcn (endomucin)
- Emilin1 (elastin microfibril interfacer 1)
- Fbn1 (fibrillin 1)
- Foxs1 (forkhead box S1)
- Gpr183 (G protein-coupled receptor 183)
- Hbb-bh1 (hemoglobin Z, beta-like embryonic chain)
- Hspg2 (perlecan (heparan sulfate proteoglycan 2))
- Htra1 (HtrA serine peptidase 1)
- Igf1 (insulin-like growth factor 1)
- Itih5 (inter-alpha-trypsin inhibitor, heavy chain 5)
- Kcnj8 (potassium inwardly-rectifying channel, subfamily J, member 8)
- Kdr (kinase insert domain protein receptor)
- Klhl4 (kelch-like 4)
- Krt18 (keratin 18)
- Krt8 (keratin 8)
- Maf (MAF bZIP transcription factor)
- Met (met proto-oncogene, receptor tyrosine kinase)
- Mfap4 (microfibrillar-associated protein 4)
- Mmrn1 (multimerin 1)
- Mpeg1 (macrophage expressed gene 1)
- Myh11 (myosin, heavy polypeptide 11, smooth muscle)
- Myl9 (myosin, light polypeptide 9, regulatory)
- Ndrg2 (N-myc downstream regulated gene 2)
- Niban1 (niban apoptosis regulator 1)
- Notch1 (notch 1)
- Notch3 (notch 3)
- Notch4 (notch 4)
- Nphp1 (nephronophthisis 1 (juvenile) homolog (human))
- Pam16 (presequence translocase-asssociated motor 16)
- Pdcd10 (programmed cell death 10)
- Phf13 (PHD finger protein 13)
- Pitx2 (paired-like homeodomain transcription factor 2)
- Prss23 (serine protease 23)
- Rbp1 (retinol binding protein 1, cellular)
- Rtn2 (reticulon 2 (Z-band associated protein))
- Slc3a1 (solute carrier family 3, member 1)
- Sostdc1 (sclerostin domain containing 1)
- Stc1 (stanniocalcin 1)
- Synpo (synaptopodin)
- Tcn2 (transcobalamin 2)
- Tgfb1i1 (transforming growth factor beta 1 induced transcript 1)
- Tgfbr3 (transforming growth factor, beta receptor III)
- Tgm5 (transglutaminase 5)
- Tmem100 (transmembrane protein 100)
- Tmem255a (transmembrane protein 255A)
- Trpc3 (transient receptor potential cation channel, subfamily C, member 3)
- Unc5cl (unc-5 family C-terminal like)
- Wsb2 (WD repeat and SOCS box-containing 2)

Structure: developing vasculature of reproductive system
Identifier: EMAPA:31580
Parent terms: part of reproductive system
Child terms with annotated genes: developing vasculature of ovary (21); developing vasculature of testis (56); developing vasculature of female genital tubercle (3); developing vasculature of male genital tubercle (7); developing vasculature of male mesonephros (13); developing vasculature of female mesonephros (13)
